Organism: Homo sapiens
Source: Gene Ontology annotations
Aspect: molecular function
Evidence codes: IBA biological aspect of ancestor; IDA direct assay; IEA electronic annotation; ISS sequence or structural similarity

Genes annotated directly (1):
- EBP (EBP cholestenol delta-isomerase): enables, ISS; IBA; IEA

Shown not to apply (1):
- SREBF2: enables, IDA PMID:12941800

GO term: C-8 sterol isomerase activity
Catalysis of the reaction: fecosterol = episterol.
Identifier: GO:0000247
Synonyms: delta-8-delta-7 sterol isomerase activity
Parent terms: is a intramolecular oxidoreductase activity, transposing C=C bonds
